Organism: Mus musculus
Source: Rat Genome Database disease ontology annotations
Evidence codes: IAGP association of genotype and phenotype; ISO sequence orthology

Genes annotated directly (2):
- Dnmt3a (DNA methyltransferase 3A): IAGP from MouseDO; ISO from OMIM; ISO from ClinVar PMID:16199547
- Ptchd1 (patched domain containing 1): ISO from ClinVar PMID:25741868

Disease: Tatton-Brown-Rahman syndrome
A syndromic intellectual disability characterized by tall stature, a distinctive facial appearance, and impaired intellectual development that has material basis in heterozygous mutation in the DNMT3A gene on chromosome 2p23.3.
Identifier: DOID:0112339
Synonyms: DNMT3A overgrowth syndrome; DOS; Tatton-Brown-Rahman overgrowth syndrome; TBRS
Parent terms: is a autosomal dominant disease; is a syndromic intellectual disability; is a syndrome; is a Gigantism; is a Growth Disorders
